Organism: Homo sapiens
Source: Harmonizome dataset ENCODE Transcription Factor Binding Site Profiles
Set type: transcription factor binding site profile
Association: gene-transcription factor binding site profile associations by binding of transcription factor near transcription start site of gene in cell line
Measurement: transcription factor DNA-binding by ChIP-seq

Genes (1266):
DNAJC5B, PDE7A, ASPNAT, SPATC1L, KLKP1, MIR4692, MT2A, GPHRA, NUP62, KLF10, RPL24, CD2BP2, NIM1K, MIAT, ZNF649, MCOLN1, RETSAT, NEURL1, MYBPHL, HINT3, TRIB1, QRFP, SNORD1A, FAAH2, UPP1,
GPRC5C, CCDC121, CPNE2, PPP1R9B, VDR, SNORA14A, PCED1B, MBOAT7, PIP5K1C, CDC45, ZNF524, SLC38A7, KRT8, GNG5, DCTN2, KCNMB3, AKAP1, MFSD11, CHCHD4, POLR1D, TRIM56, MIR4252, MOB1B, ELF1, SLC12A5,
POLE3, SLC25A42, SPDYC, GCLM, KLF13, CPNE8, VAMP5, RIF1, PTPN1, UQCR11, CLK4, DDX20, LOC100131496, TMEM65, FARS2, MTMR12, OTOP2, PPP1R27, PSAP, SACK1A, PXK, ELMOD3, PCGF1, HNRNPA2B1, DRAXIN,
TUBB3, SLC6A5, HOXC6, AKR7A2, ACTR1B, LIMK1, ZNF184, CARS1, PKN1, ZNF280A, GABARAPL1, ITGAX, NDUFS3, STX1A, PURB, NR4A3, SDC4, SNORA17A, FMNL1, MSMO1, DXO, H2BC11, TSPOAP1, DDX19A, ZYX,
LNX2, PNPLA8, TRAF3IP2, ZNF165, POLD4, SBK1, GPATCH2L, RNU11, TNFRSF12A, TRAPPC12, VEZF1, TMEM35A, MATCAP2, SLC22A4, MED28, SFN, SFT2D3, NME1-NME2, USP12, MTMR4, THOC6, EPHA3, MIR1293, LINC00235, CD3D,
GIT1, KRT1, SH2D5, ATF3, C19orf48P, KCTD11, SYTL1, TUBA1C, KDSR, CLIC2, LYPLA2, SMIM13, DENND4A, ZFP69B, ST7-AS1, SARAF, ELOVL7, RBM28, TBK1, SLC45A4, MRPL23, ITIH4, CTTN, SUPT3H, KIAA0513,
SPAG7, APIP, RANBP6, AFF1, AMOTL1, C19orf12, RELT, CNTROB, LOC145783, MAD2L1BP, ZNF93, MIR663B, AP4M1, SNAI3, CCT6A2P, AQP8, LINC01555, MIR4505, SSNA1, MYO18A, EIF3J, EEF1E1-BLOC1S5, TP53INP2, HMGA1, CDK5RAP3,
MYO9B, GTPBP3, DMXL1, TSEN54, TRPV3, ASXL1, AHI1-DT, AZIN1, NDC1, LOC728743, ANAPC2, TMEM87B, SLC25A23, S100A10, SMARCA2, KSR1, CAMTA1, SLC36A4, RBM25, PMS2, FXYD2, HELZ, DNM1, ERLIN2, HASPIN,
CARD6, MTHFR, RAPGEF3, TMTC4, CLCF1, CASKIN2, KCTD20, ARL11, ADAMTS3, LYSMD3, MRPS16, MIR3191, UCKL1, SNORA26, NAA15, AKAP8, NOS3, MIR4289, SMYD2, PCIF1, CHMP4B, THEM6, PPP5C, USP3, REXO2,
STAT5B, SLFN12, MIR4472-2, MAGI1, MIR4276, PSTPIP2, DDIT4, ZSCAN31, AAMDC, RTL6, IFRD1, SSC5D, PLEKHG5, MIR181B2, KBTBD6, DEFB135, MFSD12, CXorf65, RARA, PHF19, PSMC5, KRT79, MIR3146, CMKLR1, UBA3,
SLC67A1, SCAF1, IQCN, SEPTIN7, MIR1207, CENATAC, MGAT5B, ZBTB43, TSPO2, PCCA, MLLT11, GABARAP, MICALL2, MIR4462, MIR3198-2, RDH13, INKA2, KATNB1, ANKRD53, PADI4, MIR3202-1, VAT1, COL7A1, PNRC2, MIDN,
COQ10B, P4HTM, MPV17, MIR4519, STARD10, ECH1, CARHSP1, MNT, MIR3648-1, BHLHA15, H3C12, TM4SF19, PIK3IP1, TMEM43, CBLL1, NDUFA5, TOP3B, RIN1, H2BC15, STX3, NFXL1, PTCH2, SMPD2, AIM2, MIR769,
WASH3P, RCC1, TP53, FAM227B, INHA, ZNF227, ELF4, PBDC1, HSCB, LOC100128288, DVL2, AHNAK, PLEKHB2, EIF2B4, ASB9, BTBD10, LOC100505549, SCN1B, CAPG, DOLK, MDK, BORCS7, HBQ1, RRAS, H2BC5,
WDR81, N4BP2, GTF3A, KLHL21, SCARNA16, CNR2, PLEKHN1, KHDC1L, INSM2, BLOC1S1, MINDY2, SMG9, GPC1, ENO1, TNNI3, MIR942, FHOD1, PAEP, MIR3190, LRRC59, SLC50A1, BACH2, TUBB6, TIMM10B, TNFAIP3,
RAB36, TES, MXI1, UBC, RAD54L2, SPMIP8, ZNF512B, TESC, AP2M1, HDAC7, DGCR6, DYRK1A, PDCD10, IDH3A, LOC100507346, GDPGP1, DNAAF5, GPBP1, UBE2F-SCLY, TNFRSF18, LINC00339, ZNF674, WDR37, COL5A3, SLC26A6,
GPX4, DIPK1B, ADNP2, SNORD83A, NAIF1, MTMR9LP, CLCN6, CYFIP1, PEAR1, PLEKHA8, SPATA12, RNFT2, CFAP221, MAP7D1, MAN1B1, PRDM10, TOR1AIP2, HBA1, PPP1R13L, KEAP1, PLXNB3, NDUFC1, MIR155, ERCC1, FAM86EP,
RAB13, SELENOI, RNF10, SNORD139, KLHL5, PRR7, LOC153684, LOXL1, FAM167A, SCT, UBL4A, FUBP3, CRKL, SLC66A2, TCAP, SF3A2, PNMT, UBXN10, ZSCAN32, MYEOV, DMBX1, LTBP4, POFUT3, IL15RA, TRIM8,
CCDC50, SLC25A45, CABLES2, GSTO1, ZNF233, EPC2, WASH2P, SEC14L1, SPATA2, PLEKHG4, SGK2, ABCA15P, MNX1, ZNF33B, LRRC71, WASF2, B4GALT5, SNPH, GLI1, SPRED2, MIR3939, MCM7, MAP3K1, AAK1, CCDC70,
PHLDA2, NNMT, FYB1, TFAP2A, VWA5A, EIPR1, CNPY3, ROCK2, EZR, GAREM1, DDB1, PRSS42P, GPHRB, CYP3A5, TM4SF19-DYNLT2B, TTC9B, MXRA7, SNORD1B, PALD1, TJP3, GADD45G, MAPK13, SNX17, ENTPD2, SYNRG,
USP38, MELTF, FCRLB, LOC644961, TSPAN32, LPXN, PDPK1, MIR142, ZFP91-CNTF, RSPH3, RSF1, INAFM1, DDI2, ATG2A, AIF1L, RAP1B, DIXDC1, H4C9, H2AC4, VSIR, SSX2IP, USH1G, ABHD2, PRDM4, ZSCAN22,
CEP43, PTS, SPRING1, LINC00239, ARFGAP1, XPO7, MOB3C, YPEL3, LRRC32, ZNF268, TDP1, IRF2BP2, PRDM10-DT, SPMIP3, P3H3, VTRNA1-1, H1-2, VPS33A, TCEANC, PIGC, CRY1, CD3G, TASOR2, MED15, PTPRCAP,
COL16A1, MIR4492, HKDC1, C12orf57, NECAB3, SAYSD1, RAB30, ANLN, SLC45A3, PLD1, SNORA60, TRAPPC1, MIR1208, FTL, HSPB6, CDC42BPG, ITGA5, ARHGAP10, DDB2, STAG2, LRP10, UBR7, LASP1, NSL1, PGPEP1,
HAUS8, MIR4645, SOCS5, LRP1, CNPPD1, ODAPH, DYNC1I2, GYPC, DUSP14, LONP1, FLACC1, ILRUN, FKBP8, FOSL1, RAB34, MICALL1, LOC100287036, SEPTIN1, ELOVL6, HCFC1R1, RAB5B, TBC1D15, PLA2G4F, H2AC17, MYRF-AS1,
IGFBP6, HEPH, TWF2, GTPBP2, KDM5B, RANGAP1, RDH12, EPS15, PAFAH1B2, RANBP1, AFF4, ARL6IP6, SLC9A8, NEAT1, PPP1R15A, SSH2, PLK1, SPAG9, TOMM34, ZFAND3, LSMEM1, STRBP, EP400, MYG1, TPK1,
PSMC6, ATR, TSPAN12, AP2S1, NOP14-AS1, ZBTB7B, ZNF276, TRABD, NDUFA11, CACNG7, DTWD1, ATXN7L2, DSCR9, SNORA17B, TNNC2, TAF8, H2AC15, PPIA, GMDS, TMEM11, RAB5A, PPP1R14B, AGPAT4, MBNL1, KCNH6,
SLC39A3, LOC100506746, KBTBD8, PIANP, GP1BB, SNORD22, PHF10, ARFIP2, SACM1L, HOXC10, WDR74, MISP, SLC39A10, HS3ST3B1, PITHD1, STAP2, CTNNAL1, OSBPL2, MBLAC1, P3H4, MCRIP1, SNUPN, PCNX2, CYP51A1, RNF126,
GTPBP1, ZNF205, COQ8B, ITPKC, DYSF, CRBN, GRSF1, RBPJ, OSGIN1, CCDC47, HGS, EFCAB11, H3-3B, MIR22HG, MIR1976, SDSL, FKBP14, TMEM53, SNORD38A, PERP, SAT1, WDTC1, NFATC2, GPAT3, TINF2,
CIZ1, FBXL15, H1-4, FLNC, PCSK1, MIR4301, H4C5, TRMO, ACADVL, MIR3654, SMIM14, PTPN22, ZFP91, ADSS1, JAK2, TACO1, VASP, ERBB3, MEPE, HIRA, SMCO4, MIR4449, MYL6B, C9orf43, AHI1,
MROH8, TATDN3, SLC49A3, UBE2L3, TPM2, MDC1, DUSP1, BUD31, SIAH2, SNCG, VPS11, CCDC63, BABAM1, MIR4648, UNC5CL, PLEKHJ1, ZNF235, TAGLN2, TNFRSF1B, DSTYK, EEF1A1, MIEF2, DDX17, KBTBD7, BLOC1S1-RDH5,
H2AC14, BORCS7-ASMT, ATP8B3, UROD, MDH1B, POLG, PSD, PEX6, RASIP1, CCRL2, EIF2B5, MYLIP, AIRIM, FAM124B, DANCR, HSP90AB1, SDE2, ZNF510, UNK, SPATA24, ANXA2, SRGN, P2RX6, LOC100506801, TLCD1,
FASTKD2, CD63, TCP11L2, PDAP1, LMNA, HK2, SNHG20, SLC25A25, TLR6, INSIG1, PROKR1, ARMH3, LBX2, PPIL6, ZNF512, ZNF76, PTPRN, RUNX3, CCDC171, DHRS3, CHRNB4, FOSL2, H2BC17, GNA12, POLL,
ZNF174, PRECSIT, SCN9A, MIR4738, SLC30A1, TMEM245, ADISSP, FAM131A, GADD45A, VMAC, LEKR1, PRNP, SH3BP5, ALDH18A1, CRLF3, DDIT3, TRA2B, ZNF668, SUN2, F3, SLC35B2, BBC3, ZNF526, LOC647323, ENO1-AS1,
C11orf68, ABTB1, TSEN34, GUSB, NR1D1, DGCR6L, ATP6V1C1, PEX11B, ANKHD1, PGM2, PTP4A2, SGMS1, SPRR1B, MYH16, ZNF669, CHEK2, HECTD3, MROH6, VCL, DLEU2, SPEN-AS1, KRT18, TRIP6, NEU1, MMRN2,
MIR2277, FTSJ3, SLC25A3, LGALS12, MIR3646, CHEK1, EPCAM, OBSL1, SNORD42B, TENT5B, NME1, SLC6A19, HDLBP, TRNT1, SRCIN1, ARC, CCND3, SERTAD1, OC90, MAGEB2, RBM39, SPHK1, C19orf33, HGSNAT, TUBB1,
ST7, C10orf95, GON7, PMF1, SP140L, IGF2BP3, ECM1, NFKBIL1, SLC6A8, CTSB, ECPAS, S1PR4, SNORD38B, TCIRG1, ZNF579, ZBTB34, TIMP1, UFD1, RETREG2, MIR557, ZBTB47, ELL, MIR4747, GOLPH3, NOLC1,
MIR3175, HBEGF, IL4I1, BCL9L, NEK2, LINC02870, TOR4A, TSPAN4, LRRC8E, LOC100272217, POLR1F, GTF2IRD1, MIR663A, XXYLT1, ALKBH8, SLC35B1, MIR3687-1, PROSER3, STAT6, RUFY3, LOC644189, EIF5, THUMPD1, UGDH, AP2A2,
PRR13, SCARNA27, LOC344967, ZNF274, ADGRA2, TUBG2, EPS8L2, SLC66A1, POLR1G, CUTA, VPS9D1, USP6NL, DACT3, CEBPA, TRIM5, RTN4, H2AC8, KBTBD4, POLR2L, CCDC12, EIF1B, SLC75A1, SNORD55, FNBP4, NUDT9,
CA13, MPND, LOC100288181, NUP188, NAA16, C8orf74, RNF34, ATP6V1G2, THAP12, RRM2, ULK1, APOM, EXOC3L1, GAB2, BFSP1, LOC148696, RANBP9, RPS6KA1, NDRG2, GPR183, HOXC5, ZNF219, EOLA2, CS, UTS2B,
ST7-OT4, TRIM65, SS18, TMPPE, ANKRD40, STK40, SPRR2A, SNHG3, AGTRAP, H2BC8, TNFRSF9, FADD, HJURP, USP49, SPNS1, LINC00520, GPN1, TPP1, TMEM144, LINC01011, TKFC, DDX3X, SPPL3, GLB1, LAMB3,
LOC100505795, DRAP1, AIMP2, C11orf21, PRKAR1B, BEND6, DPCD, AHNAK2, NAPSA, GLI3, CIB1, TMEM234, PXT1, CTNNA1, MSRB1, CSTF1, H3C2, REPIN1, FZD1, TMEM205, PTPA, ANO8, HEXA-AS1, AQP3, ARID3B,
PPP2R5B, RPS6KA4, FIZ1, KLHL40, NAPA, UBALD1, RNF217, LHX6, HOXC4, ZNF789, BHLHE40, CSRNP1, C11orf71, CBX3, TMEM167B, NBEAL1, NUDT3, GPR3, ZMYND10, ZCCHC2, CLU, EGR1, EEF1E1, H2AC11, PCMT1,
ZKSCAN1, LNX1, BAX, VPS35L, RPS8, MAST2, PTPRVP, ATF5, HNRNPUL1, RBM7, MAD2L2, FNIP1, TRMT2A, UBE2F, TRIM58, FURIN, ZNF764, MPP2, FADS3, KIF20B, MIR636, SAMD10, PSMD14, RHBDF1, SACK1G,
CHST11, CA11, MGST3, TRAF4, ZNF778, SNORD31, LAPTM5, ZC3H7B, GADD45B, BAK1, RPTOR, ARRDC4, TRIM47, GPR137, HMGN4, MALAT1, SNORD46, CAVIN1, ZNF646, FKBP10, YTHDF3, CAPNS1, SCAMP2, SBK3, SERINC5,
PKP3, RPS6KC1, SLEAR, LOC727710, CROCC, TMEM14A, FUNDC2, ZNF3, CDK12, CLTC, ASPN, KIRREL2, SLC35E3, MFN2, MIR4649, SEPTIN2, TMEM132A, CTSA, DUSP28, HEXA, S100A2, XK, GIPR, KLHL12, PSTK,
SRSF2, AURKA, ANTXR2, UBXN4, BLVRB, HEXB, RASL10B, FOXO3, LOC729506, ST6GALNAC6, LAMP1, RESF1, IKBKG, MIR22, RBMS2, ADIPOR1, NDUFS7, EIF4E, RNF182, ISG20, YWHAQ, ELP3, H4C2, CRTAP, KDM3A,
CDK4, COPS6, TCF12, CGB1, KRT19, RPL23A, GDE1, RPN2, SEM1, ARL16, CAPN1, ZBTB41, CCNL1, BCR, ANKRD30BL, DIRAS1, DYNLT4, VTRNA1-2, GALE, CCDC159, RSPO2, NT5C2, SNX29, LOC440028, PSMA5,
ATL2, DNAJB12, DDX42, TMEM160, SERPINB8, MRPL46, CAPN15, MRPL40, MFGE8, MARCHF8, FGF9, DAGLA, DENND6B, REEP6, RPAP3, SLC35A2, PCYT2, TBC1D5, ABCB6, OSBPL7, DAGLB, VIM, SLC2A12, CBX6, LINC00273,
E2F4, YPEL4, ENSA, GSK3B, RAF1, TMEM179B, TMEM50B, SNAR-G1, NEURL2, PRDX1, MSANTD3, KMT5C, RBBP8NL, RILP, PAXX, WRAP53, EIF3I, FBXO5, CRYBB2P1, COQ8A, POGLUT3, EMP3, PMF1-BGLAP, H1-3, NAA10,
CRAT, ADGRF2P, SERPINI1, TPD52L2, CCDC32, BAD, SLC25A19, CBLC, LYRM4, SLC5A11, MFSD2B, SLTM, MRPS11, B3GALNT2, GTPBP4, LGALS1, DRC8, ZNF397, LOC100507377, CAPN2, CDC42SE1, KDM2B, PRPF40A, DNAJB2, RTBDN,
PCSK5, RBM27, MMP19, RPL26, BCL3, NEK8, TKT, USP9X, TFE3, INTS14, SPTBN5, PDHX, LOC100506083, DLG4, MZT2B, EPN3, KDM4C, APOBEC3B, PDLIM7, SULT6B1, SERPINH1, SPEN, GBE1, FAM184A, CD247,
TMEM222, ODAD1, SNRNP70, SLC39A13, SNX14, GFER, MIR3202-2, RCAN1, BTBD19, ANKHD1-EIF4EBP3, MAST1, MICAL2, WDR59, LOC100505782, SAMD14, YIF1B

Gene set: FOSL1_K562_hg19_1
